Organism: Homo sapiens
Source: Enrichr library Rare Diseases AutoRIF Gene Lists
Set type: genes associated with a disease
Resource: https://amp.pharm.mssm.edu/geneshot/

Genes (10):
CD4 EYA1 FOXN1 HOXA3 PAX1 PAX3 PAX9 SIX1 TBX1 TEC

Gene list: T-cell immunodeficiency congenital alopecia and nail dystrophy
